GO term: establishment of endothelial barrier
Species: Rattus norvegicus
Database: Gene Ontology annotations
Description: The establishment of a barrier between endothelial cell layers, such as those in the brain, lung or intestine, to exert specific and selective control over the passage of water and solutes, thus allowing formation and maintenance of compartments that differ in fluid and solute composition.
Identifier: GO:0061028
Parent terms: is a endothelial cell development
Child terms with annotated genes: establishment of endothelial blood-brain barrier (3); establishment of endothelial intestinal barrier (12)
Aspect: biological process
Evidence codes: IBA biological aspect of ancestor; IDA direct assay; IEA electronic annotation; ISO sequence orthology; ISS sequence or structural similarity

Genes annotated directly (10):
- Cul3 (cullin 3): involved in, ISS; IEA; ISO
- Dsp (desmoplakin): involved in, ISS; IEA; ISO
- F2rl1 (F2R like trypsin receptor 1): involved in, IEA; ISO
- Pde2a (phosphodiesterase 2A): involved in, IDA PMID:20139324
- Pde4d (phosphodiesterase 4D): involved in, IDA PMID:20139324
- Ppp1r16a (protein phosphatase 1, regulatory subunit 16A): involved in, IEA
- Ppp1r16b (protein phosphatase 1, regulatory subunit 16B): acts upstream of or within, ISO | involved in, IBA; IEA; ISO
- Rap1a (RAP1A, member of RAS oncogene family): involved in, ISS; IEA; ISO
- Rdx (radixin): involved in, IEA; ISO
- Sox18 (SRY-box transcription factor 18): involved in, IEA; ISO

Genes annotated directly: involved in, ISS; ISO (4):
- Rapgef2 (Rap guanine nucleotide exchange factor 2)
- Rap1b (RAP1B, member of RAS oncogene family)
- Kctd10 (potassium channel tetramerization domain containing 10)
- Rapgef3 (Rap guanine nucleotide exchange factor 3)

Genes annotated directly: involved in, ISO (10):
Cldn5, Ezr, Hpse, Icam1, Marveld2, Msn, Myadm, Pecam1, Rapgef1, Robo4

Further genes annotated to more specific terms (13):
- Foxp3 (forkhead box P3)
- Abcb1b (ATP-binding cassette, sub-family B member 1B)
- Myd88 (MYD88, innate immune signal transduction adaptor)
- Mir874 (microRNA 874)
- Cldn3 (claudin 3)
- Tjp1 (tight junction protein 1)
- Afdn (afadin, adherens junction formation factor)
- Rap2c (RAP2C, member of RAS oncogene family)
- F11r (F11 receptor)
- Fasn (fatty acid synthase)
- Ptprs (protein tyrosine phosphatase, receptor type, S)
- Cldn1 (claudin 1)
- Tjp2 (tight junction protein 2)
